Relations of Homo sapiens RCBTB2 in curated interaction databases, through Pathway Commons

RCBTB2 interacts with ANKRD49 (IntAct/BioGRID) [PMID 28514442]; ATXN2L (BioGRID) [PMID 35271311]; CAPRIN1 (BioGRID) [PMID 35271311]; CBL (BioGRID) [PMID 36470425]; CCDC120 (IntAct/BioGRID) [PMID 28514442]; CLASP1 (BioGRID) [PMID 35271311]; CLASP2 (BioGRID) [PMID 35271311]; COPS4 (IntAct/BioGRID/HPRD) [PMID 16189514]; CUL3 (BioGRID) [PMID 19256485, 35563538]; FARS2 (IntAct/BioGRID) [PMID 25416956, 32296183]; FECH (IntAct/BioGRID) [PMID 28514442, 33961781]; FXR1 (BioGRID) [PMID 35271311]; HDAC2 (BioGRID) [PMID 35271311]; HDAC3 (BioGRID) [PMID 35271311]; HELLS (IntAct/BioGRID) [PMID 28514442]; HSP90AA1 (BioGRID) [PMID 22939624]; HSP90AB1 (IntAct) [PMID 22939624]; ID2 (IntAct/BioGRID) [PMID 28514442]; IGF2BP1 (BioGRID) [PMID 35271311]; IGF2BP3 (BioGRID) [PMID 35271311]; KIF2C (BioGRID) [PMID 35271311]; MAP7 (BioGRID) [PMID 33961781]; MMGT1 (BioGRID) [PMID 35271311]; MORF4L1 (IntAct/BioGRID) [PMID 32296183]; MRPS11 (IntAct/BioGRID) [PMID 28514442].
RCBTB2 interacts with NCKAP5L (BioGRID) [PMID 35271311]; NUDCD2 (IntAct/BioGRID) [PMID 25036637, 33961781]; NUFIP2 (BioGRID) [PMID 35271311]; PDE4B (IntAct/BioGRID) [PMID 24722188]; PIK3R2 (IntAct/BioGRID) [PMID 26186194, 28514442, 33961781]; PLA2G6 (IntAct/BioGRID) [PMID 32296183]; RBBP9 (IntAct/BioGRID) [PMID 32296183]; RCBTB1 (IntAct/BioGRID) [PMID 28514442, 33961781]; REEP2 (BioGRID) [PMID 35271311]; RPS24 (BioGRID) [PMID 33961781]; RUNX3 (BioGRID) [PMID 33961781]; S100A4 (BioGRID) [PMID 33961781]; STX11 (IntAct/BioGRID) [PMID 28514442]; TTK (BioGRID) [PMID 35271311]; UBE2E3 (IntAct/BioGRID) [PMID 19256485, 28514442, 33961781]; UBE2I (BioGRID) [PMID 25416956]; ULK1 (BioGRID) [PMID 35271311]; ULK3 (BioGRID) [PMID 35271311]; USP10 (BioGRID) [PMID 35271311]; VRK2 (BioGRID) [PMID 35271311]; VRK3 (BioGRID) [PMID 35271311]; WNK1 (BioGRID) [PMID 35271311]; YES1 (BioGRID) [PMID 35271311]; ZBTB18 (IntAct/BioGRID) [PMID 28514442, 33961781]; ZNF558 (IntAct/BioGRID) [PMID 26186194, 28514442].